Organism: Mus musculus
Source: Alliance of Genome Resources disease annotations
Evidence codes: IEA electronic annotation

Associated genes (2):
- Hars1 (histidyl-tRNA synthetase 1): implicated via orthology, IEA based on HARS1 (Hsa), HTS1 (Sce)
- Hars2 (histidyl-tRNA synthetase 2): implicated via orthology, IEA based on HTS1 (Sce)

Disease: Usher syndrome type 3B
An Usher syndrome type 3 that has material basis in homozygous mutation in the HARS gene on chromosome 5q31.
Identifier: DOID:0110842
Synonyms: USH3B; Usher Syndrome, Type IIIB
Parent terms: is a Usher syndrome type 3
